ART4
Homo sapiens, Harmonizome dataset Pathway Commons Protein-Protein Interactions

ADP-ribosyltransferase 4 (Dombrock blood group). This gene encodes a protein that contains a mono-ADP-ribosylation (ART) motif. It is a member of the ADP-ribosyltransferase gene family but enzymatic activity has not been demonstrated experimentally. Antigens of the Dombrock blood group system are located on the gene product, which is glycosylphosphatidylinosotol-anchored to the erythrocyte membrane. Allelic variants, some of which lead to adverse transfusion reactions, are known. [provided by RefSeq, Jul 2008] (NCBI Entrez Gene Database, 420)

Link: http://www.ncbi.nlm.nih.gov/gene/420
Set type: interacting protein
Association: protein-protein associations from low-throughput or high-throughput protein-protein interaction data
Measurement: association by data aggregation

Genes (2):
UPF2, APP
